# mitochondrial complex III deficiency nuclear type 5

Organism: Rattus norvegicus
Source: Rat Genome Database disease ontology annotations
Evidence codes: ISO sequence orthology

A mitochondrial complex III deficiency characterized by neonatal onset of severe metabolic acidosis associated with hyperammonemia and hypoglycemia and that has material basis in homozygous mutation in the UQCRC2 gene on chromosome 16p12.

Genes annotated directly (1):
- Uqcrc2 (ubiquinol cytochrome c reductase core protein 2): ISO from OMIM; ISO from ClinVar PMID:25741868

Identifier: DOID:0080114
Synonyms: MC3DN5; UQCRC2-RELATED CONDITION
Parent terms: is a mitochondrial complex III deficiency
